Organism: Mus musculus (genes given as human orthologs)
Source: Harmonizome dataset Allen Brain Atlas Adult Mouse Brain Tissue Gene Expression Profiles
Set type: tissue
Association: gene-tissue associations by differential expression of gene across tissues
Measurement: gene expression by in situ hybridization

High expression (629):
PLXDC2, TERF2, FMO2, MLST8, NPBWR1, SNUPN, DLGAP5, RDH14, C20orf173, FAM217B, LAPTM5, STARD6, GALNT5, CACNG4, APOA5, SLC13A2, EEF1D, PRELID1, SH3BGRL, UCN3, AGBL3, MMP20, CLEC4G, PIGV, SHC1,
C14orf39, ZNF423, TLN2, AGRN, CDH24, TM9SF1, SFR1, ZNF689, GPC1, PCDHA11, LY96, ATF1, TBCK, ALK, TMEM8B, L1CAM, PRPF4, BTNL2, POLK, TECTA, PAXX, ARHGAP6, SERINC4, CHKA, CLEC1B,
LRRC36, C1orf54, PGLYRP3, YY1, IL18RAP, SLC25A13, FBXO43, SLC37A1, DPYS, SMAD5, BLOC1S2, MED12L, SPEF2, XIRP1, ZMYND15, RSBN1L, REST, CR2, UBE2E3, AFP, C4orf50, CWH43, LRFN5, SLC29A1, SLF1,
CTDP1, IL13RA2, ATAD5, HACD4, PDE6H, ADGRL3, TOX3, CD3D, GPR153, ATG5, ACSM5, EFCAB9, SLC38A11, SMNDC1, TOX, GLIPR2, SOX2, KCTD10, OSBPL1A, ZFR2, ATG4A, AOAH, NEU4, MAOB, CEP112,
NAPEPLD, UBL4B, PRKCH, DEFB116, SLC13A1, RREB1, TRAF3IP2, FER1L5, PCDHA3, ATP11B, CCNC, ADGRG6, ADSS2, TSPAN32, RAC2, ECEL1, AMIGO3, CEP152, FBXL2, ILK, CGA, GAP43, DYNC1LI1, DNAJB9, CHRNB2,
OXSR1, TMPO, ATOSB, ATP10A, SLC45A2, GNG2, SPON1, HEMGN, PSPN, CACNB2, LILRB4, FLNB, AXIN2, LAMP3, UQCC2, YBEY, ALG6, ZNF706, LOC100132146, LRRC72, PLK4, SLC35B1, DDAH1, PGPEP1L, COL22A1,
ZMYND19, SYT8, RGS13, ZBTB10, ASTE1, PEX2, DSG4, LRRC71, TSPAN4, ANGPT1, CORO2A, NECAB1, NXPH1, RGS11, MGAT5B, POLE, AP1G2, CTLA4, SKAP1, SCN3A, AGFG1, PTGES3L, CCDC125, COL15A1, ZNF286A,
MUC15, ILDR1, A1BG, GPR3, EPHA1, TM7SF3, GPAA1, PPP6C, IBA57, ZNF35, AKR1E2, NCOA5, DTYMK, AKR7A2, NPB, EPB41L4B, CD79B, CNNM3, DKK2, GJB3, CDH17, SLC13A5, KRT8, ARHGAP19, ITGA8,
TGFB1, QPCTL, ADRA2B, SLC33A2, TRPV2, SLC5A9, IGSF5, PTH1R, ERN1, CTXN2, TMEM41A, SPAG16, IL4R, VAV1, OR7A17, CCDC136, SULT6B1, TTLL8, FIBP, SPATA24, TDRD7, CBLN4, POT1, ATL1, GDPD3,
OXR1, NPHP3, SRSF9, RAB3C, CACNA1B, GSK3B, ASB9, LCMT2, OTOS, DCC, LRRC15, PGAP1, SH3KBP1, CNTN3, GJD4, GPR4, HMBS, PTBP1, AMD1, UNC80, CALB2, NKAPD1, SIGLECL1, ELF1, PCDHA10,
OBSCN, RPL10, OPRM1, CLEC4M, LMBR1, LIPK, CRYL1, CDH2, GHRL, IQCB1, CHST10, DEDD, TRMT1, CALB1, DYNLRB1, CNTN5, ANKRD27, NADK2, TRPS1, MED11, YARS2, RDH12, SNX31, SUCO, MAPK15,
SLC6A19, MARCHF7, UTS2, PCDHA4, CNN2, GBX2, VRK1, EXOC3, WDR47, RGMA, WDR45, KCNIP4, GNL3L, USP53, TPO, TLR1, PARD6B, KCNC2, ATP6AP1, PTP4A3, CACNA1G, FARP1, PCDHGA2, SYCP3, SERPINI2,
HTT, FGL1, ADAM21, ATXN7L3B, LRIT2, MAGEH1, PCDHA1, USP22, LRTM2, ESR2, DPYSL5, ANKRD2, SDHAF3, SOCS6, ROBO1, C14orf93, TEKT5, NTPCR, SIM1, ZNF23, MORN2, PRKG2, TEX44, GLB1L, RAD1,
CD300C, KAT14, IFNLR1, SETDB1, PYY, GPAT3, KIF2B, ASPM, PALM2AKAP2, METTL8, SLC30A10, RSPH14, GPR50, TIMP3, SEMA6C, USP37, ARID5B, TERB1, RAI14, OXT, OR4K5, TRA2B, ADH4, ALDOB, TTC27,
TLR9, PCDHA7, KLK9, POLA1, SNX29, CD300LB, CLCA2, PROM1, OIT3, SLITRK6, CNTNAP3, OR51I1, APOA1, GTF2IRD1, SLC24A3, STUM, PAM, OVGP1, HDX, COA3, TMED7, OPN1SW, MAP3K21, CFAP95, C3AR1,
MRPS28, ARVCF, PPWD1, BNC1, IFNB1, EIF4E2, ATP2C1, ARL4A, WFDC5, KIAA1328, CYP2J2, FAM8A1, TMEM164, ABRACL, CACNA2D3, CAPRIN2, UNC45A, MARCO, CCDC180, PDZK1, TSPAN33, GRID2IP, IL36R, CLASP2, PAPPA2,
SARS1, ZSWIM2, TMEM150A, AKR1C4, NPEPPS, GUSB, ITGA2, SLC17A8, AGBL2, PIK3C2A, SYPL2, ITGA1, RHOC, GTF3C2, KCNS2, ADAMTS12, BLOC1S1, FOXD4, NOG, RRAD, PMVK, AVP, EGR4, POPDC3, FAM161A,
SNX8, ART5, PRDX4, GRTP1, FBXL13, BBX, GABRA3, DOP1A, ICA1L, OTOP3, PGLS, F11R, ZNF226, FAM53C, ZSCAN21, CHML, EIF2S1, PTPN11, IFIT1, CYLD, SNX22, FCRLA, MTX2, FOXJ2, VANGL1,
INPP4B, RAD51C, METTL27, HCAR1, POF1B, CTNNA2, MOSPD2, MMGT1, MDC1, ANAPC7, IL17D, EEF1G, WDR33, IRX4, RBFOX1, ARHGAP4, BANK1, MS4A2, WDFY4, PLPP7, UTP14C, SCN2A, CDH7, MZF1, ZNF565,
ZNF644, SOX13, SNX6, ZAP70, LBX1, MFSD1, FGF23, EFCAB5, ZNF407, LRFN3, NHLRC3, HCRT, EMP1, HSPA13, TTC12, TFR2, CALCR, SHISA9, AP2A2, GRK3, PTPRH, CYP21A2, TAS2R41, TNFRSF8, AMOTL1,
CNGA4, AGGF1, PPP2CB, OR9Q1, MYOCD, NTNG1, PGD, SRSF3, C1D, PUS7, IDS, MICOS13, CRYBG1, NOTCH4, RBM45, ACOT13, PPFIBP1, DUSP22, IPO9, ADAM29, GYS2, WDR4, EED, ACAP1, AJAP1,
HMMR, RBBP6, LRP1B, GOLT1A, KLF6, C5orf34, CFAP45, CHAC1, RAB31, TARBP2, LPL, PRPF6, OR4C45, FRMPD4, PTPN3, DEPTOR, RCN1, IL27RA, ELP2, ACSM2A, PCK2, HPSE2, DNAH1, ANKRD65, CRB1,
GART, TSPEAR, PABPN1, KLKB1, STAU2, SOX17, TSPAN10, CSF1, SPTBN1, TH, GABRG3, IER3, GBX1, DNAH9, RASL11A, GCK, SLC29A3, SHE, KCNK16, RORB, MAGOHB, CASP4, AASDHPPT, APOBEC4, MARCHF1,
MB21D2, CTNNB1, REG4, LEF1, SAV1, MYD88, FCGR2B, FRMPD2, TMEM47, TNNT1, PLEKHG1, GABBR2, SELP, TTC14, SAMD5, GSS, SRP72, EXOSC6, AQP2, SEC61G, IL7, MGST2, RAB9A, GGN, GNAT1,
DALRD3, SLC22A15, PRC1, SZRD1, PTK6, BCL3, SIGIRR, CHD8, KRTDAP, BSX, TP53, PRSS36, HECW1, MS4A8, GTF2H3, LYSMD4, ANO6, ZNF341, KPNA2, ATP13A5, NUDT14, SGIP1, MYNN, TMEM150C, ZNF639,
EXOC5, AHCY, GP1BB, HSD17B6

Low expression (530):
C8orf58, UQCRQ, ZNF672, KLHL27, NR6A1, GPHB5, NAPRT, TTC16, NEIL3, PRAM1, CD22, ARHGAP15, FHIP1A, NIFK, FOXRED2, TFDP2, TAMM41, TMEM60, HYAL2, LRRN4, STAB2, GORAB, SLC22A25, ZNF282, ACSM4,
IGFN1, GARIN5B, TMEM135, PHLDA2, KLB, PSKH1, HLTF, RASL11B, GPR18, PRICKLE3, CYP27B1, PLSCR5, PIGC, IKZF5, MAGEA10, MAMDC2, CD40LG, PPIE, BCL9L, SLC25A21, KATNIP, ZC3HAV1L, WDR73, KIF9, SERTAD3,
SNX17, HMGCL, TMEM140, ASGR1, GFRA4, CYP2C8, RBPJ, LDHC, TC2N, B3GNT4, TBC1D22A, LEFTY1, VNN1, MFSD8, CLEC12B, ARL6IP6, ATP10B, CD226, TAF7L, GNA13, TNNI3K, CLN8, SIGMAR1, REN, TTC23,
RNF19A, TSC22D2, BRI3, TLR6, MRE11, SCUBE3, SHPK, C2orf69, INSM2, UGT2A3, SPATA3, RAB39A, ABLIM2, CARNS1, ZBTB11, PGAP3, SCFD2, LIAT1, FUT1, DUOXA2, FBXO27, RBM46, CFAP70, HSPB1, CLEC16A,
TFAP2A, GPR174, CFAP184, OSTF1, KANK4, GSTM5, NAPSA, DHDH, DHPS, MMP8, C11orf86, ABCB6, UBAC1, SLC46A1, SLC37A4, PRXL2C, PDPN, NFKBID, TMEM101, S100A14, PTAFR, HARBI1, FANCA, PLA2G4B, CCDC174,
MCTS1, DLGAP2, TUT4, TNFSF12, MRPL24, ZBTB18, GPAM, STARD8, SLC4A7, APOA4, OR1M1, APOBEC2, MRPS6, CCDC14, NPPC, EPOP, TIRAP, CAMK2G, GLRX3, SELENOK, INSC, TTC24, JAKMIP2, MYOC, DENND3,
RNF19B, NOBOX, LRRC14B, GPR143, MOB3C, ANKLE1, CALN1, OLFM4, ADAMTSL5, CIAPIN1, C9orf50, RNF157, CSRNP1, SEPTIN6, DEF6, ZNF174, TUBAL3, ARHGEF19, PSPH, SLC60A2, GINS3, CDX4, ARFRP1, SLC7A2, MANEA,
DPM2, TLX3, MZT1, CHDH, SPATA21, OR10P1, FILIP1L, FBXW5, AP5Z1, SLC25A53, TBC1D12, ANKRD12, GP9, ENDOV, ZBTB48, F2RL3, GNPDA1, TNK2, HAUS3, MTPAP, OR1L8, ZNF710, HAPLN1, GFY, OSR1,
POLDIP2, SF3B4, VSIG4, LRRC39, MLXIP, TMEM37, C2orf76, ALKBH5, TOMM34, CCR1, OAZ3, SLC7A14, C1QBP, LIFR, TBP, DIO3, RAB2B, ALG1, ZFAND1, ZNF316, RAP1GAP2, MICU1, ACY3, APAF1, FBXO47,
OAZ2, CELA2A, DIAPH1, SLFNL1, URB1, NETO2, MMP2, CD8A, BARX1, RIN3, CANT1, STON1, MYBL2, ARID4B, PGGT1B, MRO, IL12B, POLR3G, HOXC8, BRICD5, PADI3, PSENEN, NUFIP1, OLIG2, ITPKA,
HERPUD2, ACTA1, IL11RA, SCUBE1, CCL13, GCNT3, BCL7B, GRIA3, KLC3, CNTF, RAB19, RAB4B, ITK, FAM217A, YPEL5, TOMM40, GPRC6A, CYP4A11, MBLAC2, CSRP3, ZNF22, ADAD1, PRSS46P, ZIK1, RBIS,
C8B, VGLL4, LRRC56, KCNC3, PROS1, SCMH1, KIF17, DTWD1, USB1, DMGDH, TCAF2, OCSTAMP, WDR70, CCDC182, PRELID3A, TBX19, DKC1, TRMT2B, CRYGD, PCBD2, POP5, CYB5D2, NAALADL1, METRNL, NUDT5,
CPLX1, THAP12, OMD, WASHC4, KRT25, AIF1, GGT1, STX8, NTNG2, COX6B2, LRIT1, FLT4, PIGO, PSMD10, KCNAB3, NUFIP2, FIRRM, ANKRD33B, POLR2H, AOC3, NCAPH, ERICH6B, ING4, RPF1, CBY2,
PTGR1, GPBAR1, NDUFV1, NFIB, NFAT5, ZC3H4, B3GNT3, THOP1, TMEM139, AOPEP, RANBP6, LRRC30, RYR2, PIN1, IGFBP6, EIF1AD, SLAIN2, IRAK1, SIPA1L3, MRPL18, DHX38, DDIT4L, ITIH1, NUP155, DPAGT1,
TMEM178A, CDKN2AIP, FITM2, DEPDC1, C2orf80, CNKSR1, OAS3, ZNG1A, STAP2, STX6, TRAF3, HNRNPH2, RBM47, MFAP1, CRLF1, GCGR, CMTM3, LAMA5, RSF1, SAMD4B, TCEAL5, SLC30A8, SLC16A1, KPNA7, VPS26C,
MED26, RIPK1, CFAP119, MIEN1, TNFSF4, STMND1, FAM163B, HOXC13, TASL, THRSP, RANBP3, MED20, TTC9B, ME3, SLC26A6, PCGF3, MRPL55, CIITA, NEUROD2, DND1, TUFT1, GDF7, ELMOD1, TRMT13, DQX1,
FBXO2, ECRG4, DACT2, TUSC1, TECRL, FHL2, PEX26, HORMAD2, MAX, PGAP6, RBM26, DYDC1, AKT1S1, HSPB6, LYRM1, INTS6L, BLNK, CDC37, ZBTB43, RALY, PIRT, ZBP1, TAAR6, KYAT3, MYO5B,
TTBK1, CENATAC, STON2, MBD1, FADD, PILRB, HES2, ZNF567, MEGF10, OR4E2, TMCO4, AMZ1, CHIT1, PPM1D, TRIM33, COLGALT2, GLCCI1, TGIF2, ZNF613, KCNA1, FAM78A, UGP2, HMGCLL1, NEK3, PRKAG3,
UPK1B, CRB2, RNASE1, ACTC1, ERF, ATG4C, STARD5, F9, SSMEM1, TCF23, SMCO2, TLE3, CCDC33, NMRK2, ST8SIA5, EHD1, PEX5L, HYKK, HOXB5, CLVS2, PKIG, TEP1, METTL14, RARA, PXN,
EIF1AX, LSM4, DMRT2, TRA2A, P3H2, APOOL, GPR150, PPP1R14B, PPM1L, DOK4, IRF9, KLHL42, NUMB, ANGPTL1, MAP7, C8orf33, NQO2, KLHL6, F5, KRT76, SEC14L4, NAPA, GTPBP10, MDK, DDX19A,
NOX1, ANO2, VMP1, PHOSPHO1, ECM2, IFT20, TAF5L, FBXO24, NDUFA3, STEAP3, PRRG2, SPRY3, AIRE, LOC100129520, MCC, LRRC3C, KCNA3, KLHL31, XPOT, MYPOP, CCDC126, MUC20, BFSP1, ENTPD7, HAO1,
PPA1, DUSP28, RAMAC, BCDIN3D, SMAD3

Set: Nucleus of reunions
